# HNF1B (HNF1 homeobox B)

Organism: Homo sapiens
Source: ChEA3 tissue library, urinary
Content: genes co-expressed with the factor in samples of this tissue

Co-expressed genes (300):
CCDC198, AIF1L, PAX8, SMTNL2, PHYHIPL, KCNJ16, NPR1, GPRC5B, RAPGEF3, EMX2, KBTBD11, CLCN5, KIF12, MITF, CASR, ITM2B, SLC48A1, IDH2, NDFIP1, ARHGAP24, SGK2, LGR4, HLF, RBPMS, WWC1,
TSC22D1, LHFPL3, CYFIP2, BCAM, WDR91, COL4A4, DCDC2, CLDN19, SLC5A8, NUAK2, CLDN10, TFAP2B, CGNL1, IRX1, TRIM8, SLCO4C1, ADHFE1, HOXB8, MST1L, CXXC5, VIL1, FAM171A1, TMEM72, TSPAN12, FGFR4,
MTMR10, LMBRD1, NFE2L1, STK32B, PDK2, GALNT14, DPP4, SYNPO, HIPK2, SPATA13, NPNT, CITED2, GPRC5C, PKP4, SIM1, ACVR1B, SALL1, UGT3A1, ELFN1, MTFR1L, EFHD1, SOSTDC1, EMX1, CDH16, CYS1,
ATP1A1, SEC62, KCNJ1, TNS2, LEPROT, AFAP1L2, DACT2, DMTN, SEMA6D, ARNT2, VASN, ZHX3, HOXD8, USH1C, RGL3, POU3F3, TNS1, HSPA12A, AP2A2, ZMAT1, HNF4A, BAIAP2L2, PACSIN2, CTDSPL, ENPP5,
TLN2, CNDP2, CORO2B, KAZN, DEPTOR, MAL, CALCOCO1, COL4A3, PAM, PKD2, PDE1A, WNK4, SDC2, ME3, LRRC75B, RP5-1187M17.10, KIFC3, VAV3, OGDH, FZD4, DOK4, COL18A1, GLIS2, TSPAN9, DDAH1,
DAB2, CYSTM1, SPNS2, CX3CL1, PTPN3, ZFP36L1, CAT, PPP1R1A, DAZAP2, GINM1, BBS1, EPS8L2, GALNT18, CTDSP1, SLC16A12, FMO1, GGT1, PPM1H, HPN, ESRRB, RASSF4, APP, FHOD3, ENPEP, P3H2,
RTKN, SLC2A11, ARSD, CXCL12, SLC12A1, CTSF, NUCB1, ACAA2, CRY2, HOGA1, DRC4, CLIC5, FZD1, DNALI1, SLC39A13, LRRK2, TMEM245, LYRM9, PANK1, MPC1, TCEA3, ESRRG, EPHX2, BDH2, SLC4A4,
ACSS1, RP11-735A19.3, PTPRD, THRA, IRX2, ENPP2, A1CF, MPC2, FAM81A, ZFP3, ACSM3, BICDL1, EVC, RETREG2, ZNF467, FAM149A, KCNC3, BIN1, SCNN1G, SCIN, HIBADH, MAF, EFEMP2, SNX29, PLVAP,
ZFAND3, CADPS2, KNG1, RP11-299H22.3, PTPRJ, TNFSF12, TRPV4, SLC1A1, PICALM, CTSO, MTURN, GRIK5, TMEM37, FAM107B, HSPB2-C11orf52, MAOB, KLHL13, TIMP3, NHERF2, PNKD, LAPTM4A, JADE1, CRYL1, TMEM52B, CLSTN3,
ADAMTS15, MMUT, HGD, SLC22A2, LAMB2, SMAD7, ACO2, MICU2, GLYR1, MGLL, MT-ND1, SPOCK2, RCBTB2, PPP2CB, TFCP2L1, ASB9, ACOT12, PLPPR1, ZMYND11, MIA2, HMGCL, THNSL2, HERPUD1, TNFSF13, GRB7,
REEP5, FBLN5, AMACR, ACSS3, KLHDC2, ARHGEF17, TBC1D1, MYO7B, FOLH1, AQP1, CPQ, ZBTB4, SEMA3B, CLDN2, RBM47, ARRDC3, RASD1, PRPF40B, PRKD1, PRR35, NPHS2, RAB11FIP5, CLTRN, TMEM213, FRMD3,
CIDEB, HNF4G, RAP1GAP, VEPH1, TMEM176A, IMPA2, PROM1, SELENBP1, ZBED3, TSPAN33, CLYBL, KLC4, CRB2, MYRF, CAPN6, ACADL, TMBIM6, ACADVL, CA4, RAB17, POU3F4, PLEKHA6, MST1, LHX1, TEK
